aminoacyl-tRNA editing activity
Homo sapiens, miEAA, miRPathDB GO Molecular function mature

microRNAs (2):
hsa-miR-331-3p hsa-miR-484
